optic nerve glioma
Homo sapiens, Rat Genome Database disease ontology annotations

Glial cell derived tumors arising from the optic nerve, usually presenting in childhood.

Identifier: DOID:4992
Synonyms: glioma of the optic nerve; Optic Glioma; optic gliomas; optic nerve gliomas
Parent terms: is a brain glioma; is a optic nerve neoplasm
Evidence codes: IAGP association of genotype and phenotype; ISO sequence orthology

Genes annotated directly (3):
- ALX4 (ALX homeobox 4): IAGP from ClinVar PMID:25741868
- CX3CR1 (C-X3-C motif chemokine receptor 1): onset, ISO PMID:23424002
- NF1 (neurofibromin 1): IAGP from ClinVar; IAGP from ClinVar PMID:10712197 | susceptibility, IAGP PMID:21278392
